microRNA set: GO0008188 neuropeptide receptor activity
Species: Homo sapiens
Database: miEAA, miRWalk GO mature

microRNAs (3):
hsa-miR-23b-3p, hsa-miR-26b-5p, hsa-miR-335-5p
